Organism: Homo sapiens
Source: GTRD 20.06 (part 5 of 8)
Method: at least one ChIP-seq meta-cluster of the factor in the promoter, -1000 to +100 bp from the transcription start site

Bound genes, continued:
RASSF3, ZNF687, ENSG00000187695, TIFA, KPNA4, RRM1, FBXW7, CENPBD1P, PPID, CCNG2, MIR3154, ENSG00000233672, ZNF544, TP53RK, IL17RD, ENSG00000273291, KBTBD11-OT1, ALDH1L2, BRCC3, DRAP1, RTL3, DHX36, QPCTL, AC044784.1, RNFT1,
AP2B1, ANKRD33B, RRAGD, ENSG00000279781, AGBL5-AS1, ATP2A1, KCNQ4, SRSF11, HFM1, PAK2, NXT1, DNAJC5B, CDH10, AC217774.2, ATP10A-DT, GLIPR1, RTL5, CCT6P1, TMCO1, MAP4, ZMAT5, EXTL1, ZNF182, RNVU1-28, EVC,
PTRH1, NEK8, FKBP8, NINJ2, FGD6, MMP28, UCHL3, ATP2B1, ESAM, RPS20P9, TMEM108, EFCAB7, SNORD38A, SMCO2, CLN5, ALOX5, AP000911.1, AL031665.2, HSPA4L, DENND4B, AL356859.1, SAMM50, ZNF84, TPI1P2, ENSG00000232445,
MSRB1, RNU2-19P, ENSG00000214347, MIR1208, DMAC2L, ZNF205, LOC124901409, AC106739.1, FOXL1, EML1, RPLP0P2, XPO5, ENSG00000266527, ANKRD53, RAB43, ACER3, HECW2, AC008676.1, METAP2, DUSP13B, LINC02259, ASCC1, HEBP2, LINC03070, FTSJ1,
HNMT, ARSJ, MIR2276, AC104564.3, ENSG00000266373, ZNF436-AS1, RNF26, ENSG00000266441, ZNF554, TNFRSF8, AHI1-DT, POLA2, PRELID3B, AC017048.3, RARB, ENSG00000283138, PROCA1, ULBP2, ASB1, ARHGEF19, AIG1, ENSG00000256206, ESRP1, ANKRD33, NSMCE1-DT,
ENSG00000267022, LHX2, CAVIN2, MIR145, MIR8059, UBE2L6, MIR4291, MAP2, ENSG00000278953, KCNH8, ETNK1, S1PR1, RNU6-800P, PAAF1, ARL3, CDH6, SLC19A3, RABGGTB, ENSG00000233108, NIN, C22orf39, LRRN4, TTC5, VWA5A, ATXN7L1,
HLA-DRB6, AC013394.1, ENSG00000265888, A3GALT2, RNU1-75P, LOC391713, AC090360.1, ENSG00000256073, KLK15, SMCO4, RAB6A, LMO4, DRC4, C11orf71, RIOX1, SCAANT1, SOWAHB, LINC01414, SEC61G, LINC02831, MED19, ENSG00000275163, SCLT1, ENSG00000235911, AKAP8L,
ASB7, RAI1, GAPVD1, TMC5, SRGAP2B, ACP3, TSLIG3C, STX4, BTG3-AS1, CHCHD10, SNX10, MED12, SPA17, AC111149.2, KTN1, ALOX5AP, ECI1, ENSG00000225979, ASB16-AS1, HMG20A, RBM12B-DT, CFL2, ENSG00000230992, ENSG00000262302, PKMP3,
AC022098.4, CALU, ENSG00000231369, KDM6B, AC020900.1, MBTPS1, AC245014.1, CHKB-DT, B3GNT7, ZYG11B, CHST7, DKFZP434A062, FAM217B, RING1, LOC107985020, KCTD16, DDX54, ARL2BP, ERAL1, GNG4, HEBP1, MRPL50, ENSG00000248740, HUS1, TNFAIP2,
NMRAL1, ABCA11P, PLEKHA5, MIR548H1, AC009403.2, NFATC2IP, AC005280.1, ACOT4, GBF1, PLCH1, LINC01315, RNU5A-1, PEX11B, ZNF18, JMJD8, ANKMY2, MTND1P26, SLC25A39, SH2D3A, AL392046.1, AC092422.1, CTNNA1-AS1, KASH5, RPL7P7, GTF3C3,
RNMT, MISP3, PSD2, PROB1, MESD, ITM2B, ABCA13, RHEBL1, OSBPL6, WWC2-AS1, COMMD6, GGT7, MARK3, P4HB, AC074344.2, ZNF692-DT, ENSG00000250603, ARL15, MAOA, ENSG00000256292, GATAD2A, ENSG00000280233, BRK1, C11orf24, MAN1B1,
ZNF671, NUFIP2, ENSG00000234678, AC069213.1, TMPRSS11F, KIF5C, ZNF646, ENTR1, EMD, ENSG00000233933, PLEKHM1, ENSG00000283201, GBP5, COQ10B, CGREF1, PEAK1, PHF3, STIM2, LOC124903420, CRYGEP, FAM78B, WARS1, LINC01433, ATF7IP2, APOBEC3D,
MIR5087, ABCD2, PBLD, TTLL13, BTBD6, LINC02226, PRICKLE3, ARHGEF1, SEMA7A, RPS12, PRR5-ARHGAP8, ENSG00000280068, AL031651.2, AL627230.4, VSIG10, AL117379.1, ARID5B, AL592431.1, TMEM181, ENSG00000226239, MYL11, ENSG00000230434, SRPK2, ENSG00000260156, PSMC3,
TRIM67-AS1, TRAV13-2, RSPRY1, MLH1, AL391097.1, INSL4, QTGAL, TMEM263, FCSK, ENSG00000215464, GVINP1, PSMD5, ANKS3, ZC3H12D, NKX2-1, SEC61B, NUP35, PCNA, UNC80, AP000640.1, RFX2, ENSG00000244239, SYTL2, AGPAT3, KCTD1,
NUBPL, ENSG00000223768, AL513320.1, SUGT1-DT, ARHGAP44, DCPH1, CA9, MARCHF7, MIR302C, ENSG00000283528, AL353708.1, CDH3, BTC, KAT6A, DDX46, PRTG, ZNF274, TIMM22, KDM6A, SPTSSA, NIPSNAP3A, CCDC137, LZIC, LINC00460, H2AC17,
SSBP2, AC006449.6, KAT8, SNORA63, DENND2A, TUBA8, MIR1273C, NDUFS3, ARC, SPIN4, BRI3, ENSG00000254552, PTER, DFFA, MSL3, ZACN, ENSG00000250247, PAFAH1B2P2, ATP5MK, MTNAP1, NFYA, MIR181A2HG, PLEKHH1, VWA7, ENSG00000260404,
MIR4726, ZMYM1, RN7SL1, ENSG00000215367, YIPF5, CARD9, C6orf89, ZEB1, DIS3, MAPK14, ZBTB25, RAB3GAP2, ENSG00000231304, AP001160.2, SOWAHC, ENSG00000248275, DARS1-AS1, ENSG00000230309, CFAP418-AS1, DARS1, CLUL1, SRD5A1, CYB5D1, LINC00513, IGF1R,
AL122125.1, PAMR1, RPS21P5, DPH6-DT, ANTXR1, SPMIP5, PTGER1, ENSG00000229167, SRPX, BABAM1, ZNF791, ATG3, ENSG00000283430, TRAF3IP2, ENSG00000268870, ZNF829, LUCAT1, SDHAF1, CNKSR1, LOC124900275, ENSG00000234967, ENSG00000250061, PLAAT4, ZNF818P, LINC00484,
DNMT3B, LINC02739, IFT80, ZKSCAN4, AL359706.1, SACK1A, TMEM70, SLC16A3, MASCRNA, ATP10A, SGO2, EIF5A2, VSTM2A, TMEM62, LEMD1, JAKMIP1, LINC01273, RIMS3, TAF1A-AS1, LRRC45, MIR3178, APOBEC3B, ESD, ENSG00000279488, AL513523.3,
MFAP3, MUC12, SOCS4, TIGD6, LACTB, STARD8, TUBA1B, ALDH1A1, MIR378J, MECP2, LGALS1, USP19, N4BP3, ADM5, ADAP2, DIDO1, LINC00365, METTL2B, POLR2E, ENSG00000256500, ZFAND3, CNOT6L, NAGK, B4GALT5, ENSG00000267475,
GNG12-AS1, KDM5B, ENSG00000280003, COL4A6, INTS7, JPH1, GSTO3P, OTUD1, CORO1A, ENSG00000224713, ADAMTS18, FN3K, TRIM54, CCL26, C12orf43, E2F6, POC5, ENSG00000267591, ENSG00000230658, ESYT2, RN7SL239P, AC012676.3, ENSG00000197536, SAXO6, AL158152.2,
LINC01776, PLPP7, ETV3, ZNF296, NKX2-2, RB1, SGMS1, IGF2R, GATA6, DYNC2I2, ENSG00000272752, SLC39A11, RPGRIP1L, EIF4B, FCHO2, CENPP, EIF4E, CROCCP3, ATOSA, ENSG00000260742, LRP10, AC112721.2, DNAAF4, ING3, ITPKB,
PANK2, AC107884.2, E2F5, ADGRG1, PURG, ATP5MG, UCHL1, ENSG00000279329, MRPS33, RAD51, AC051619.6, ZSWIM5, HERC3, ANP32B, CBR4, AL022157.1, RNU6-1034P, LINC02611, ENSG00000279539, LOC124904582, LINC02122, ENSG00000276206, AFAP1L1, AL589990.1, GPR137,
LIF, TMEM182, AC079384.1, VPS26B, AC099314.1, SERPINE1, AC021422.1, ASAH2B, RNU6-951P, TEKT3, MOCOS, CDH3-AS1, SNORA8, RPS6KC1, CSK, SHFL, DLGAP4, EDA, TRAPPC6A, ENSG00000239332, MDGA2, ABCB9, LINC01144, ENSG00000273537, SRM,
INO80, SPIN1, ENSG00000197943, PIM2, DDHD1-DT, R3HDM4, FUZ, ENSG00000223473, HJURP, DSN1, SRSF2, HMCES, AC022509.3, WNK4, CFL1, AC008738.1, MED21, LRRC63, KCNK1, SND1, HACL2, SEPTIN7-DT, AC015936.2, EFHC1, SSBP4,
RAD52, P4HA1, ARHGDIG, SEMA4C, RNA5SP432, CD274, DCAF15, USP44, COG6, GPT2, EEF2, FAHD1, ENSG00000262099, RNASEH2A, KDR, CPD, DCTN5, CEP55, SCLY, DGLUCY, ENSG00000258101, AC080078.1, LIMK2, ENSG00000272647, ENSG00000279821,
SLC46A3, ENSG00000244358, ENSG00000276388, ENSG00000270781, ARL6IP4, ZNF689, NPHP4, BCL2L15, CHRAC1, LINC02257, ENSG00000279791, ENSG00000229276, ZP1, ACADVL, AC007656.2, REEP4, LMAN1L, C2CD4A, TAF7, MIR5091, EIF2A, LRRC75B, BPTF, TCEA2, AC008735.2,
IGKC, MIR6821, SNORA16B, RP2, AC009955.2, TBX22, ENSG00000280163, MAPKBP1, GFAP, DICER1-AS1, COIL, SPDYA, MRPL15, CKS1B, ENSG00000274732, ENSG00000227028, ENSG00000253213, ENSG00000261416, ITGA2, LINC02569, LMNA, AL132640.3, BPIFC, RHOD, GZF1,
C20orf96, BID, KANK3, SUPT6H, RDH14, AC022447.6, PHAF1, ENSG00000282682, SLC25A14, PFN2, PTGER2, RNU6-1031P, CNTNAP2, MTARC2, LOC124903398, ARFIP1, MAP3K4, GFPT2, ENSG00000224711, LINC01751, ARID5A, TRMT10C, ENSG00000225864, UBE4A, ABCA10,
AL157400.5, ARHGAP24, HNRNPU, SAT2, LURAP1L, ZNF718, MYCL, AC068112.1, GDPD3, ENSG00000268620, CAPS, ANK3, VTCN1, WNT5B, ENSG00000260274, SDR9C7, ENSG00000213449, BMS1P4-AGAP5, CLNK, RNU6-513P, GSEC, AC008080.3, RPL23AP18, AC005154.3, AL031428.1,
DCANP1, AGO4, DYNC1LI2-DT, RNF39, PIGW, HOXC13, FAM199X, LINC00869, SLC16A7, AL160291.1, NOTCH2NLA, ENSG00000271857, LAMA1, SLC10A3, TMEM30A-DT, MGC12916, TBCA, ZBTB17, ENSG00000272931, RNA5SP22, ATP2B4, ENSG00000278886, MYEF2, SH2D3C, CYYR1,
AC009495.3, GPR63, CSAG1, SOST, ILF2, MOSPD1, TRAV32, SLC35F2, XRRA1, FBXO31, NIPAL1, ENSG00000272104, KCNMB4, TAPT1, USB1, LRIF1, GCAWKR, MUC5B, NLK, AL139384.2, ENSG00000279704, HIST1H3B, PYURF, ENSG00000219284, SRGAP3,
MT1X, CLIC2, SEC11A, BICRA-AS2, NR1D1, LINC02009, ENSG00000257345, TCAF1, LATS2, DLG2, NT5DC3, NTMT2, RPS29P20, MLC1, DCLK1, S100A1, ENSG00000267986, ENSG00000185960, ENSG00000278866, PTGES3L-AARSD1, AL450992.1, PHLDB1, RNU6-728P, ENSG00000188185, ENSG00000274760,
TOR1B, SLC13A5, CCDC146, Z83851.1, TMTC2, SCOC, AC092675.1, SEC1P, ENSG00000276678, ZNF589, SHH, MYLK, DALRD3, PAXBP1-AS1, MIR4422HG, CNR1, CMTR2, CDC42EP4, ZSCAN5A-AS1, TLCD2, ZNF581, LENG8, CNTN2, AC104521.1, OSMR,
SPACDR, CDH2, LPAR5, PRSS23, VKORC1L1, GRSF1, ZMIZ1-AS1, MYBL1, MIR154, MCOLN2, ITGB3BP, GFUS, TFCP2, AC008708.1, RNF24, ENSG00000270846, LINC02722, ENSG00000278863, TLE1-DT, FKBP5, TOMM34, AP005137.2, ENSG00000256825, RPL13P5, LOC107984010,
BMERB1, ZNF570, TMEM109, DAAM2-AS1, MEA1, PSMB8, LINC03043, PSMD12, SCRN2, ITPRIPL2, BACE1, CLDN5, GNPDA1, TMEM240, TREX2, RAB3D, TAF2, ENSG00000248925, ADGRF4, FAM171A1, HMGN4, RNU6-1172P, LRP11-AS1, ENSG00000255552, LINC00574,
UBE2A, KCNJ2-AS1, ENSG00000246263, ST3GAL5, MTRF1L, CRPPA-AS1, PIN4, ENSG00000243280, AC015726.2, MFSD2A, FAM25A, ENSG00000224367, SEC22B, RNU6ATAC, AC106799.1, ZNF571, AFG3L1P, KPNA2P1, AC003102.1, TPR, DTWD2, IL5RA, RELB, FAM81A, MAPKAPK5-AS1,
EHF, APEH, ADAM10, DGKB, AL050343.2, TCF25, RRAGA, RNY4P36, MIR3197, RNF7, MYL6, LRRC3, MIR4796, ENSG00000269032, AL355297.3, THTPA, RPL31, C2CD4D, CRX, CCDC88A, PPP1R3G, TANGO6, TRPV2, MNS1, LCA5,
SNORD95, DNAJB5-DT, CTSD, PI4K2A, TIMM17B, PSME2P3, ZFPL1, RPS16, ENSG00000279207, LINC00664, PPIB, MYO9A-AS1, ATP5MF, PDZRN3, MAP2K5-DT, INPP5A, ANXA2R-AS1, ENSG00000247199, P4HA3, ENSG00000248993, CENPC, FTCD, SMIM29, VCPKMT, KCNQ1,
APCDD1L-DT, PRKAA1, CNOT10, LOC101927687, LOC100652758, MIR4322, ZNF431, SLC4A4, SNORD45A, ZNF235, ENSG00000280987, GLRX, AC099811.5, PTPN23, RPL6P24, MUC22, GNB3, ZMYM2, ENSG00000257488, TMED9, PTPRA, ADGRA1, LINC01550, LINC00642, MIR6068,
SP7, FABP5, STAT5B, ENSG00000271784, KRAS, BIN3, ZNF513, RNU6-616P, FLAD1, TBC1D13, RNU6-746P, AL121944.1, STX18-AS1, HS3ST5, SLC38A12, KCNQ1OT1, LOXL1, PACSIN3, PAX9, LRMDA, LPP, APOL2, SARM1, EFL1, PPIAP76,
RNY3, MBNL1, TTC28, CFAP44, ZXDC, SMIM45, DDX17, PICSAR, SAP30-DT, ENSG00000259354, ENSG00000259265, CLBA1, SLFNL1, ZMYND11, RAB24, IL13RA1, PORCN, AC005944.1, ELK3, ARHGAP28, PJA1, USP14, AL390860.1, USP11, ZFPM2,
KLF2, CAPZA2, MSL2, BX005266.1, WDR59, ENSG00000228507, LIMS1, CPT2, CYP26B1, RBL2, AL159972.1, SNAP23, GTPBP1, EPB41L4A-DT, DDX56, ENSG00000273062, ENSG00000265028, ADAM22, RAB11FIP2, TDRKH-AS1, TAX1BP1-AS1, SGCE, ZNF841, ENSG00000277757, VPS33A,
ZFAND2B, ETFDH, CDC25A, EXOSC3, LPCAT2, WRNIP1, P2RX5, ENSG00000247699, TPP2, CHODL, AC055811.3, PDP2, RABEP2, PBXIP1, AC008507.2, AL662884.1, LOC105372558, ANAPC10, LYPLAL1, LOC124900375, ENSG00000132832, MIOX, ATE1, DRG2, UBR7,
IL15RA, GPR176-DT, YBX1, ENSG00000256594, GPX5, LINC01091, EPIC1, SERF2, C1orf56, AL136987.1, RIOK3, AC025283.2, HPDL, EEF1A1P23, AC010336.3, LIPA, TRIM45, SLC12A5, ATP5PB, LIMS2, ZC3H14, CCNB3, TAPBPL, SRGAP2C, LIG1,
IGFLR1, CABIN1, ENSG00000260851, ZNF652-AS1, TLR1, PIGB, CNTN5, TUBB3, PACC1, SATB1, RIOK2, ENSG00000214189, RPL27, KIRREL1, ZWINT, KDM7A-DT, EP400, PLEKHA4, FLNB, ENSG00000250341, IGFL4, MIR875, CHIA, AC007349.1, GRHL3,
C9orf163, MBD5, OGFOD3, TUBB4B, HCG20, RNU4-60P, PSTPIP1, LOC105370047, EIF3J, LINC02454, LMNB1, ENSG00000273154, RHOBTB3, ENSG00000262962, BMAL2, CTC1, POLR2G, SMYD3, ZNF813, TMT1A, ENSG00000231160, UTP15, LINC01531, ENSG00000164053, ENSG00000111671,
TDP2, SPIRE1, LOC101927259, GCFC2, AMMECR1L, TGIF1, AC016700.3, SNORD114-29, ZBTB38, ENSG00000258711, RAB33B-AS1, CORO2B, TM6SF2, PAQR9, MED29, ENSG00000229399, SLC37A4, AC245052.1, LBX2-AS1, THAP2, HOXC6, AKAP6, RCL1, PIGG, CRYZL2P,
USP16, EAF1, LINC01619, PDZD11, SLC44A2, ENSG00000232947, ENSG00000229582, MCF2L, LINC02643, ZBTB24, LINC01287, ENSG00000254732, RIN3, TMEM170B, MVD, AP001437.1, ENSG00000279633, RTN4RL1, FILIP1, CD46, ENSG00000281741, CYP39A1, FDPSP3, ALG13, LEMD2,
MIR4433A, C4orf54, LINC02401, AC007333.2, LOC102724624, PDYN-AS1, ENSG00000214900, OPHN1, SLC34A1, RPL23, NRM, ENSG00000277941, IQCC, FYN, GYG2, ENSG00000270299, LOC124903852, RPL32P4, C19orf44, SLC39A10, TARS1, ENSG00000277563, ENSG00000216378, GUSB, IGFBP2,
AL121890.5, LINC02168, LBR, RNF227, SLC45A3, COX11, AP006547.1, LINC01605, RPL7L1P21, KLF4, SNORD114-3, ENSG00000224093, MIR7848, FARSA, ZFAND2A-DT, ZNF142, MIS18BP1, FLYWCH2, PEX7, RB1-DT, ENSG00000233387, SLC35D2, TMEM121, ENSG00000275559, KLHL22,
GLYATL1, ENSG00000166272, ENSG00000275942, ENSG00000232491, PAIP1, ENSG00000259788, AC108751.4, PLCB3, NRXN3, MYZAP, CBFB, TRIM62, ENSG00000237753, TNNT1, ENSG00000248092, LINC02615, DENND11, AP002439.1, TRUB2, HPD, IFIT5, AC096649.1, SNORD99, C2CD5, C8orf33,
AL365295.1, ENSG00000280367, C2orf68, MYL12A, SFT2D2, ENSG00000279320, SLC10A5, LINC00863, BECN1, FAM53B, RPLP1, ZNF226, RBMS1, PGM3, SNHG25, BAZ1B, CHEK2, CAMSAP3, FPGT, Z82244.2, ARHGAP25, ENSG00000249898, AC104985.1, CFAP144, ZNF653,
PNCK, NFIX, PIGN, OPA3, NR1H3, HGH1, KCNC4-DT, FBXL19-AS1, NLGN4X, KYAT1, UTP25, PPP2R5B, ENSG00000249421, DRAM1, NET1, AC073842.2, ELMOD2, VPS53, ENSG00000272523, SERPINI1, LOC105370792, HAUS8, ZNF737, TPD52L1, SPRYD4,
HOXC9, TMEM248, ENSG00000225173, GFOD2, AP001972.2, IFT20, NABP1, RGL3, NOL12, ST8SIA4, ENSG00000256803, ZNF563, CYP51A1, CRTC1, MMS19, MPP3, PRKAR1A, ENSG00000224897, ENSG00000280299, RLIG1, CAMK2G, NMI, HNRNPUL1, LOC283299, ZNF503-AS1,
CCS, DMTF1, ENSG00000244730, SMPD1, SNX12, ANKHD1-DT, HID1, AHSA2P, TIMM21, LINC02393, PAXIP1, MTOR, DOCK1, SIAH1, MIR4521, JOSD2, HAUS2, MACROH2A2, PHF23, PCGF3, EPHA7, KAT2B, ENSG00000253691, AC023302.1, IRF6,
HMG20B, BDH1, IGSF9B, MPPED2, ENSG00000225795, C1GALT1C1L, SAMD14, TEX14, BBS4, LIN7C, PSRC1, ENSG00000249590, PLEKHO2, ENSG00000254887, C2orf78, CD81, SAC3D1, SLC22A8, DHX37, FLJ33534, ENSG00000278077, FLT3LG, CCNJL, ITPR3, ENSG00000258611,
MSL3P1, OAS1, HLA-DMA, ENSG00000141858, PHB1P14, SHANK2, HOTAIR, ACIN1, NTHL1, ENSG00000268750, TNKS2-DT, PHLDB3, AC020659.2, TMEM186, GGTLC4P, FOXN3-AS1, DBNDD2, TFR2, PCID2, WAPL-DT, KRTAP4-7, SH3PXD2A-AS1, SARS1, AL392172.1, C16orf86,
BCAM, NUP210L, ARSG, COTL1, EPAS1, AC112220.2, TOX-DT, OOSP1P1, ENSG00000242136, GMPS, IFI16, NAXD, SNRPEP9, MIR4802, BET1, LARP1, TMEM14B-DT, FUT8, ENSG00000234811, METTL9, NAGLU, SKA1, AC011815.1, OXSR1, ASIC3,
CLUHP3, ENSG00000235549, WRN, CCL22, AR, ENSG00000240774, GTF2IP4, GHRLOS, LINC02015, EOGT, AC012358.3, ENSG00000275645, NCOA3, MRPL37, NEURL3, ENSG00000252409, HPRT1, IL12B, CKB, FABP5P3, VAMP4, TSR2, LOC100419700, ENSG00000263682, ENSG00000124224,
H4C3, WDR6, KRCC1, RNU5B-1, ALKBH8, LRPPRC, MIR647, DKC1, LOC100128093, TUT7, MIR4727, ERV3-1, NPM3, MICAL1, GBA1LP, DNAH12, API5, ATG13, AP000757.2, LRRIQ3, CLNS1A, AC016876.3, EDN2, TP53I13, GNG7,
GPS1, CSF3R, ENSG00000279036, CDK5RAP3, SPOP, SLC25A3, EMC2, ENSG00000219491, RNU7-1, LINC02552, RNF41, TCF3, MTMR7, SLC4A8-AS1, ALG10B, WDR41, KIF26A, GC, UBE2T, ZMYM5, AL122008.1, SLC35E2B, AP003027.1, ANKS6, EVX1,
UBE2L5, LINC01585, PLAGL2, SNHG16, HNRNPH2, HRH3, LOC124904039, TMPPE, MYCBP2-AS1, OSBPL9, PRKAB1-AS1, NRAL, CORO7-PAM16, USP7, AC009309.1, TGFA, GPATCH8, IQCH-AS1, TNIP2, SIX1, ATPAF1, ENSG00000225205, MDM2, CASP3, TARS2,
GOLM2, ENSG00000231566, AL356310.1, SNORD114-15, ENSG00000214796, ENSG00000274259, BOK, AC134772.1, CSRP2, AL158071.4, AUTS2, ADIPOR1, COX5B, RPL34P18, GULP1, CDKN2D, REL, ATP5MC1, DOCK3, USF1, PPP2R5D, ZNG1A, DYNLT2B, MAPK8IP3, PAQR9-AS1,
ENSG00000229143, TM4SF5, ENSG00000272146, ENSG00000273750, ENSG00000253173, NAGPA, ENSG00000223797, MEFV, AC106037.3, MRPL47, ETAA1, MTUS2, SPRY1, AP001628.1, DDB2, DST, ENSG00000244627, ZNF337, MIR4435-2, ADAM23, AC015802.4, CSTF3-DT, ZBTB11-AS1, ZNHIT6, EEF1A1,
LYRM1, AC105206.1, CLK2, TOMM7, KLHL18, PDK1, CNKSR3, TRABD, CFAP251, RN7SKP175, ST20, AC106789.1, ENSG00000258815, PARP10, ENSG00000283219, CASD1, OST4, C13orf46, CSMD1, ZNF517, ENSG00000260031, LMCD1, EBLN3P, ANGPTL6, PRR13,
ECE1, URB1, MIR149, TTC39A-AS1, TXNDC15, HK1, TMUB1, UTP23, ING2, WDR13, COQ2, PLCB4, ZDHHC9, ADSS1, LINC01168, UQCR11, FOS, ATXN7, SHQ1, DCAF16, FDPS, PIGA, CDK19, ADCY10P1, CFAP184,
DMRTC2, ENSG00000213204, EPHA4, APLN, ENSG00000278292, ZNF655, RABEPK, WDR44, SPART, NDOR1, ZBTB43, ODC1, DEF8, ALDH1A3, FAM3C, STAG3, GLUL, FRMD1, ENSG00000278388, PPT2-EGFL8, ENSG00000245281, ARMCX5, TMEM259, ADAMTS4, CYP2S1,
CCNQ, AC016831.1, ZBTB48, IFNGR1, VPS9D1, ARF3, LOC124909376, PABPC5, ENSG00000274269, PNMA2, LYNX1, CRAT, PCSK5, CLSPN, ENSG00000244480, NADK2, ENSG00000172014, ENSG00000232787, ATP5PO, NHERF1, AOPEP, GLOD4, AKR1B15, COX6B2, AL121612.1,
DNAJC24, LOC101927377, GPATCH2L, ADRB1, VEGFD, DTNB, GLMN, ASF1B, CDKN2A, RAB36, APOM, NF1, LOC124902108, CHMP3, RASL10B, C1orf198, ENSG00000223984, ENSG00000259171, RNU6-863P, FCRLB, SELENBP1, TSTD2, MIR3918, HR, EPN2,
ENSG00000242598, PSMB7, AC008686.1, SEMA6D, LOC124902453, STAT4-AS1, NUP43, NIFK, SON, PCMTD2, NCCRP1, AC016735.1, ENSG00000237528, ENSG00000273004, LOXL2-AS1, FCHSD1, FAM219B, H2AC8, ENSG00000225760, ZNF143-AS1, CPEB4, SLC28A2-AS1, CCDC28B, NOCT, RNU6-821P,
FIBIN, CDCA4P1, SLC18A2, AP1S2, C16orf46, SEL1L3, AC015712.1, AP001453.2, CLEC4OP, DCST2, CD9, ZCRB1, AC090115.1, LGMN, DROSHA, AC090617.2, AC004542.2, VPS41, MLF1, MGST3, COX4I1, AC005972.1, FAM13A, AL139246.4, MUS81,
AC122683.1, SNCA, HELLS, RNU6-1330P, ADAR, C11orf52, TWF1, HSPE1, LSM7, MOB4, DYRK3-AS1, AL355803.1, LOC105372430, STRA6, ENSG00000279590, AL034428.1, C2orf15, TRAJ7, ANGPT1, HMCN1, LOC101929270, CMTM4, SPATA2L, SLC27A4, MIR6790,
RWDD3-DT, FABP4, MTMR12, MAP4K4, LINC00853, CKAP2, SGK3, GPRC5B, FOXO1, DMD, RNU6-2, GLI2, ENSG00000239881, GBP6, CST3, MIR3181, ATL2, ENSG00000224207, MIR4716, TMUB2, ENSG00000255508, PLCXD1, P2RY6, CREB3, KANSL1L,
STAU2-AS1, LINC02709, MAP3K11, TBC1D15, ENSG00000258077, TPST1, RNASE7, BEX3, ATP6V0E2-AS1, MDFIC, UBE2E2, ENSG00000283224, RPH3A, SLCO5A1, DBR1, MED16, AC108142.1, ENSG00000279875, CSDE1, HIPK1, AL031668.1, ENSG00000270808, MUC20, GDF5, POLR1C,
ENSG00000280316, PSD, AC007383.3, AC073314.1, KCNIP4, ENSG00000177822, ENSG00000169084, DCUN1D1, CELF3, STRADB, AP001970.1, MACROH2A1, AC123595.1, OR6C71P, ARHGAP18, SENP5, LINC02029, DENR, EIF2AK2, PLA2G4E-AS1, AL358332.1, DAZL, NMRK1, ELOF1, LOC100996437,
AP003119.1, RNU6-269P, TRIM39, TET2, PPIL6, FCRL4, ATP13A3, NHP2, AOAH, AFG1L, ZNF225-AS1, ENSG00000215067, HOMER1, ENSG00000278962, LINC00670, CNP, ENSG00000226193, ERRFI1, AC125603.1, SRI, SLC25A1, AL357314.1, ENSG00000219619, AL136172.1, PTH2R,
CDH26, FAM21EP, C6orf15, ASNS, RNU6-1021P, AP001412.1, MYSM1, ZNF516-DT, MIX23, NAT14, ENSG00000232983, RPL23AP79, RPL23AP7, CAV2-DT, AC103809.1, MAP3K14, H3C7, TRIM58, AP003419.2, SBNO2, ZMYND12, SLU7, LTN1, TAFAZZIN, ANKRD36C,
AC004223.2, ARTN, ENSG00000227799, ENSG00000267179, SNRNP40, ZMYM6, CYBC1, ENSG00000245958, PGM2, COX18, GMPPA, AC005837.4, LINC00479, HSD11B1-AS1, AC007029.1, ENSG00000254481, PDCD6IPP2, ENSG00000239500, HBS1L, RAB3IP, CDH1, LOC124904613, ENSG00000280155, AFF3, ZNF300P1,
LOC124903956, CUL7, MAVS, RAB2B, TEAD3, ACCS, AC020651.1, AC137834.2, FRMD3, PTRH2, ENSG00000253666, RADX, MISO1, DLX5, COX17, TTC21B, FRS3, STC1, LCN12, RNVU1-18, PAK4, NKD1, ZNF460-AS1, ENSG00000232848, LURAP1L-AS1,
FAM32A, MIR1302-3, TXNDC16, HDGFL2, AC074031.1, AC011337.1, ENSG00000277981, UBXN7, AC013565.3, CLCN6, MPRIP, CNN1, SCRN1, NECAP2, EHD1, ALG6, VMA22, CMPK1P2, JMJD6, ENSG00000237234, CTDSP1, ENSG00000267002, PHYHD1, ZW10, DIRAS1,
PLEKHN1, PABIR1, ILDR1, TSLIG1, BST2, AL121578.3, ENSG00000277553, PSMD3, PEBP4-AS1, SERPINB5, LNCOC1, ENSG00000236797, FGFR4, CIC, AC004233.1, NPY1R, NENF, ENSG00000252868, ZSCAN16, BIRC6, TMEM97P1, ENSG00000279753, LINC02210-CRHR1, GOSR2, SLC7A7,
MYL6B, RUMY1, APH1B, ENSG00000224616, EXOC6, TSEN2, SH2D6, LOC124904802, ZDHHC7, GTF2B, ENSG00000227295, CBLN2, KDSR-DT, MTX2, RNU6-1009P, PRMT2, TOMM20L, TRIM14, AL050403.2, NXPH4, SEMA5A, B4GAT1, NEXN-AS1, ENSG00000278893, LTBP1,
SPIDR, ENSG00000226604, MRTFB, NOL8, ARHGAP42-AS1, PHF20, ENSG00000280247, ACADM, SPC25, ZNF470-DT, ADAMTS14, RUBCN, SRP72P2, HEATR1, PRIMPOL, RGS9BP, AC114803.1, ATP9A, SNHG12, CEROX1, CANT1, CFAP298, SLITRK3, ERCC8, SNX7,
VPS37B, TAGLN, GLYATL1-AS1, FAHD2A, TNFSF15, ENSG00000247735, SSU72, SYTL3, TCIRG1, HIGD2B, BTG2-DT, TRIQK, DHDH, BMP2K-DT, ENSG00000227766, RBM43, H3-3B, MFF, EXO1, AC022613.2, LRFN4, AC027373.1, ENSG00000242849, TRIL, CDK5,
APLF, ENSG00000278382, HIPK2, MORN4, RBM34, ANAPC13, SLC25A37, FDX1, E2F2, ENSG00000260443, HILPDA-AS1, IGSF3, BIK, ENSG00000270562, MIR4710, PKHD1, ZNF562, KIAA1143, ENSG00000260674, SNORA1, PPIL2, PGBD2, AC087752.3, ENSG00000253819, AC004241.4,
ATP6V0C, ENSG00000242759, KRT16P3, RNU5D-1, AC027682.6, ENSG00000263809, HTR3A, ENSG00000124593, ENSG00000259279, ENSG00000259424, H2BC21, IFT52, PIK3R1, PLEKHM2, ENSG00000255443, BCCIP, AC087623.3, CHCHD5, CABP1, GORASP2, ARL13B, AP001341.1, ZCCHC8, STAM, TRIM17,
PHF24, NOS1AP, GRB14, FBXO28, RAMP2, CD68, PRDM5, KLHL2, AC034102.7, BANK1, ZNF484, NKX3-2, PECAM1, PARP6, LOC124906712, CABP1-DT, ZNF862, GCHFR, ACTL7A, ARHGAP10, ENSG00000004866, UTS2B, TSPEAR-AS1, LINC00222, AC015813.4,
GPR160, CDS2, SPINT2, MRC2, AC244517.9, LNX1, LRRD1, PTPRD-AS1, FAM229A, BATF, RASSF7, ZNF649-AS1, LEF1, PYGB, KLRK1, AL161729.1, LBHD1, RNU6-1248P, QRICH1, CDK5R1, ZNF252P, LAPTM4A, TLCD1, ENSG00000259066, YWHAQ,
NANOS3, AC012306.2, PON1, RETREG2, BNC2-AS1, LOC101929408, MIR3142, SPATA4, ADCYAP1R1, ENSG00000223734, SYNE2, AP001189.5, AC018607.1, TSGA10, CD164L2, LIAS, SNORD14B, MIR153-1, AHRR, AGK, TLN2, TNFRSF1B, CUEDC2, ENSG00000231881, RBM14-RBM4,
SNPH, SNORA71A, IRGQ, CIAO2A, CDRT15P3, GPI, AP003119.3, ENSG00000280916, DHX34, FOXA1, ENSG00000226553, SNORD114-24, MMP14, SPR, ENSG00000258466, AL662844.3, FAM187A, BICRAL, PAEP, CROT, DDIT3, AC110285.5, SHC1, MKRN2, ENSG00000254812,
LOC124904695, UFSP2, PACS1, UHRF2, CYP2U1, DGKZ, AC023790.2, TRIM34, AHCYL1, ECT2, ENSG00000225506, WEE2-AS1, PDHA1, S100A14, SLITRK5, ADA2, ASCC3, LOC124903523, TXN, NNT, PLCD1, RTP4, AC008083.3, ENSG00000281126, MST1L,
ENSG00000255033, SIAE, S100A12, SNORD114-23, ENSG00000225185, MEST, LINC02577, AC034198.2, AP003396.3, ERCC6L, PPP1R16A, ZNF639, VTI1A, LSAMP, YAE1, CENATAC, TEKTIP1, PILRA, GNG12, ATP6V1C2, EMILIN2, MIR375, SDE2, CDK2AP1, ENSG00000203441,
MAN1A2, RAPGEF1, AC011731.1, AC027088.2, DCAF5, U2AF2, CGGBP1, MPP7, MIR4432HG, TMA7, CD83, ERC1, ERG28, ACOT11, CALHM2, SPTAN1, AP001107.5, ESCO2, VSTM2L, PKMYT1, HNRNPK, LINC02963, PDGFA, POLR1H, ZC3H18,
ENSG00000261431, AC005523.1, EMB, PRDM1, MIR4497, RSKR, HYAL2, PSORS1C1, DCAF8, RBM7, ENSG00000205682, SLTM, LAMP1, SMTNL2, SNORD15A, AL451042.1, ENSG00000250349, ENSG00000272259, LINC01600, RPS27AP8, MCAT, HSPA2, HOXC10, SLC38A7, B4GALT7,
C1orf21, MCIDAS, SLK, FBN1-DT, LOH12CR2, TRIM7, FGFBP3, FANK1, NRL, CRYBG2, ENSG00000234494, LIMK1, HDAC11, MICALL2, ALB, ENSG00000245526, C1orf74, CHSY1, KCNAB2, ENSG00000235924, AC055811.1, KBTBD4, ENSG00000253455, GNAZ, METTL17,
NICN1, RMND5B, CFAP65-AS1, MAN1B1-DT, SFMBT1, BTAF1, CLCN3, STOM, PDXDC2P, ZNF319, U47924.1, ECM1, OSGEPL1, CYP2R1, DRP2, ENSG00000268643, SPHK2, ENSG00000242242, AL137796.1, TUBA3FP, N4BP2L1, STK32A, MIR4505, TGDS, TXNRD1,
XRCC6, AC018521.3, NFIA, ENSG00000250522, TMEM94, UBAC2, ENSG00000168852, CETN2, TMEM107, BPGM, TUBG2, HSD17B10, FLJ38576, EDN1, TCAM1P, FOXM1, IFT27, SUPT7L, MIR616, EIF3H, KIF25, OSGEPL1-AS1, CACTIN, ENSG00000279164, ANTXR2,
IL17D, RPL18, ENSG00000277444, RB1CC1, LINC01126, NRAS, SLC25A29, ALCAM, AL162386.2, CUL9, NRG1, XPA, OTUB2, TLNRD1, AP006621.4, ENSG00000277782, MRPL55, CHURC1, ELAPOR1, RBX1, DAPK2, NKILA, BEX1, RARA, ZBTB2,
GUSBP11, ENSG00000277072, ICAM5, SLC22A31, ENSG00000226856, ENSG00000279515, G3BP1, RNU6-1154P, LINC02875, AC138207.4, AC002550.2, H3C6, ENSG00000272967, CREB3L2-AS1, PIM1, ENSG00000213297, TYRP1, ENSG00000273796, MTIF3, ADAM9, LOC124900256, NOS2P4, C10orf90, NRDE2, ENSG00000283590,
RNU6-1272P, ENSG00000251298, LOC124902101, VPS13D, LOC101928893, MED9, MYOM3, TCTA, TMEM115, ZBTB9, NDUFAF1, ARHGEF33, AC079171.1, ADGRF3, RNU6-646P, E2F1, ENSG00000214106, GZMK, ENSG00000201581, TSPYL2, CITED2, ENSG00000240790, ENSG00000257649, MARCHF2, FIBCD1,
TRIM25, DPY19L3-DT, FIZ1, ABCG2, CFAP263, TPM4, PAM16, ZNF736, ENSG00000256100, MIR6757, MBD4, ENSG00000216624, COSMOC, RPS26P45, TBCC, COL11A2, ENSG00000228081, EIF3F, BORCS5, HIP1R, POLR2F-AS1, ABCF1, MIR5684, AC087623.2, NRG2,
HK2, FBXO6, VIT, MIR3973, QSOX1, AL512604.3, AC100791.2, C9orf40, SUSD6, EPHA5-AS1, C1orf174, AC079305.3, PANX1, SCFD2, RAET1G, RNY4, HSPA1B, ENSG00000278862, ENC1, SLC52A3, C16orf95-DT, TLE4, NDRG4, STIMATE-MUSTN1, COPB2,
MAG, SORD2P, POLR1G, VGLL1, NTRK1, ENSG00000231648, ENSG00000261202, BLOC1S2, ENSG00000249745, FARP2, ENSG00000250398, ZNF264, GPR153, ENSG00000260233, RPSAP11, MARCHF10-AS1, LMTK1, DNPEP, RBM12, TRAPPC2L, SEC23A-AS1, ENSG00000272273, ENSG00000267261, HACE1, TMEM212,
HMGB1P50, ENSG00000223508, ENSG00000273049, HSPA8, KRT5, AVEN, RIPK4, LYL1, ENSG00000280194, DNAI4, ZNF613, ZFP28-DT, LOC105369147, RFWD3, CLDN6, GNS, DOCK7, CADM4, ABRACL, ENSG00000225975, AL445309.1, SPATA7, DNAJB9, ENSG00000241690, ENSG00000249679,
AL732314.6, MIR4999, EIF2AK4, CCER2, SENP7, RELL1, GALNS, STOML2, NFX1, GINS2, PRR19, ALS2, TMEM50A, AK6, IFT122, SERBP1, ZFP28, RTRAF, WAC, SAMD8, ENSG00000227589, KANTR, ENSG00000176700, PRAM1, AC005789.1

Factor: SMAD3 (SMAD family member 3)
